# estrogen receptor-positive breast cancer

Organism: Homo sapiens
Source: Alliance of Genome Resources disease annotations
Evidence codes: IAGP association of genotype and phenotype; IDA direct assay; IEP expression pattern

A hormone receptor-positive breast cancer that is characterized by the presence of estrogen receptors.

Associated genes (3):
- ADAM28 (ADAM metallopeptidase domain 28): implicated, IDA PMID:25620615
- CARM1 (coactivator associated arginine methyltransferase 1): marker, IEP PMID:23887673
- PIK3CA (phosphatidylinositol-4,5-bisphosphate 3-kinase catalytic subunit alpha): implicated, IAGP PMID:28881720

Identifier: DOID:0060075
Parent terms: is a hormone receptor-positive breast cancer
